Organism: Homo sapiens
Source: Harmonizome dataset TargetScan Predicted Conserved microRNA Targets
Set type: microRNA
Association: target gene-microRNA associations predicted using conserved miRNA seed sequences
Measurement: association by computational motif search

Genes (85):
- EFEMP1 (EGF-like fibulin extracellular matrix protein 1)
- FNDC11 (fibronectin type III domain containing 11)
- CSDE1 (cold shock domain containing E1)
- CDH6 (cadherin 6)
- PLPP3 (phospholipid phosphatase 3)
- INSM2 (INSM transcriptional repressor 2)
- TRIM66 (tripartite motif containing 66)
- AP3B1 (adaptor related protein complex 3 subunit beta 1)
- BCL6 (BCL6 transcription repressor)
- C1QL3 (complement C1q like 3)
- CSMD3 (CUB and Sushi multiple domains 3)
- MXD1 (MAX dimerization protein 1)
- ABCA5 (ATP binding cassette subfamily A member 5)
- QRSL1 (glutaminyl-tRNA amidotransferase subunit QRSL1)
- KDM5A (lysine demethylase 5A)
- EPN2 (epsin 2)
- EBF1 (EBF transcription factor 1)
- LMO3 (LIM domain only 3)
- HEG1 (heart development protein with EGF like domains 1)
- STK17B (serine/threonine kinase 17b)
- ZNF276 (zinc finger protein 276)
- ARID5B (AT-rich interaction domain 5B)
- IYD (iodotyrosine deiodinase)
- JAK1 (Janus kinase 1)
- SCN1A (sodium voltage-gated channel alpha subunit 1)
- SHANK3 (SH3 and multiple ankyrin repeat domains 3)
- VEGFC (vascular endothelial growth factor C)
- CASP2 (caspase 2)
- NKD1 (NKD inhibitor of Wnt signaling pathway 1)
- BMP2 (bone morphogenetic protein 2)
- MIPOL1 (mirror-image polydactyly 1)
- NUFIP2 (nuclear FMR1 interacting protein 2)
- PCBP2 (poly(rC) binding protein 2)
- GEN1 (GEN1 structure-specific endonuclease)
- KDELR2 (KDEL endoplasmic reticulum protein retention receptor 2)
- PLEKHG7 (pleckstrin homology and RhoGEF domain containing G7)
- TRIM39 (tripartite motif containing 39)
- LHX6 (LIM homeobox 6)
- ESRRG (estrogen related receptor gamma)
- SOCS6 (suppressor of cytokine signaling 6)
- LRATD2 (LRAT domain containing 2)
- RAB5C (RAB5C, member RAS oncogene family)
- RBSN (rabenosyn, RAB effector)
- PHAF1 (phagophore assembly factor 1)
- FZD3 (frizzled class receptor 3)
- ST8SIA4 (ST8 alpha-N-acetyl-neuraminide alpha-2,8-sialyltransferase 4)
- ZNF148 (zinc finger protein 148)
- DLC1 (DLC1 Rho GTPase activating protein)
- ATP1B2 (ATPase Na+/K+ transporting subunit beta 2)
- UBIAD1 (UbiA prenyltransferase domain containing 1)
- ZNFX1 (zinc finger NFX1-type containing 1)
- SLC39A10 (solute carrier family 39 member 10)
- SPCS2 (signal peptidase complex subunit 2)
- LENG8 (leukocyte receptor cluster member 8)
- MALT1 (MALT1 paracaspase)
- CNKSR2 (connector enhancer of kinase suppressor of Ras 2)
- EMC8 (ER membrane protein complex subunit 8)
- EFNA5 (ephrin A5)
- EBF3 (EBF transcription factor 3)
- KIF1B (kinesin family member 1B)
- SOX8 (SRY-box transcription factor 8)
- GGA2 (golgi associated, gamma adaptin ear containing, ARF binding protein 2)
- MYPN (myopalladin)
- NAMPT (nicotinamide phosphoribosyltransferase)
- RDH10 (retinol dehydrogenase 10)
- ARID2 (AT-rich interaction domain 2)
- PTPRT (protein tyrosine phosphatase receptor type T)
- SSH1 (slingshot protein phosphatase 1)
- SH3KBP1 (SH3 domain containing kinase binding protein 1)
- EFR3A (EFR3 homolog A)
- KPNA1 (karyopherin subunit alpha 1)
- FAXC (failed axon connections homolog, metaxin like GST domain containing)
- RAB11A (RAB11A, member RAS oncogene family)
- ZBTB7A (zinc finger and BTB domain containing 7A)
- PLXNA2 (plexin A2)
- CMKLR1 (chemerin chemokine-like receptor 1)
- DNAAF9 (dynein axonemal assembly factor 9)
- GPR173 (G protein-coupled receptor 173)
- RASGRF1 (Ras protein specific guanine nucleotide releasing factor 1)
- TBC1D30 (TBC1 domain family member 30)
- SLC16A9 (solute carrier family 16 member 9)
- TET3 (tet methylcytosine dioxygenase 3)
- SLC8A2 (solute carrier family 8 member A2)
- SHISA7 (shisa family member 7)
- FBXO33 (F-box protein 33)

Gene set: hsa-miR-3681
Link: http://www.targetscan.org/cgi-bin/targetscan/vert_70/targetscan.cgi?mirg=hsa-miR-3681
